GO term: positive regulation of viral genome replication
Species: Canis lupus familiaris
Database: Gene Ontology annotations
Description: Any process that activates or increases the frequency, rate or extent of viral genome replication.
Identifier: GO:0045070
Synonyms: up regulation of viral genome replication; up-regulation of viral genome replication; upregulation of viral genome replication
Parent terms: is a regulation of viral genome replication; is a positive regulation of viral process
Regulates: positively regulates viral genome replication
Child terms with annotated genes: positive regulation of single stranded viral RNA replication via double stranded DNA intermediate (1)
Aspect: biological process
Evidence codes: IEA electronic annotation

Genes annotated directly: involved in, IEA (15):
- ADAR (adenosine deaminase RNA specific)
- ADARB1 (adenosine deaminase RNA specific B1)
- CNOT7 (CCR4-NOT transcription complex subunit 7)
- DDB1 (damage specific DNA binding protein 1)
- FKBP6 (FKBP prolyl isomerase family member 6 (inactive))
- HACD3 (3-hydroxyacyl-CoA dehydratase 3)
- LARP1 (La ribonucleoprotein 1, translational regulator)
- NOTCH1 (notch receptor 1)
- NR5A2 (nuclear receptor subfamily 5 group A member 2)
- PDE12 (phosphodiesterase 12)
- PPID (peptidylprolyl isomerase D)
- RAD23A (RAD23 homolog A, nucleotide excision repair protein)
- TARBP2 (TARBP2 subunit of RISC loading complex)
- TMEM39A (transmembrane protein 39A)
- VAPB (VAMP associated protein B and C)

Further genes annotated to more specific terms (1):
- TOP2B (DNA topoisomerase II beta)
